Gene set: SLC12A9
Species: Homo sapiens
Database: Enrichr library BioPlex 2017
Set type: proteins that physically interact with the named protein or belong to its complex
Resource: http://bioplex.hms.harvard.edu/

Genes (15):
ADGRG5 C5AR2 ENTREP1 GPR21 KCNA10 LGALS8 MANSC1 MCOLN3 NMUR2 PTGIR PTH1R SEMA7A SLC18A1 TPRA1 UPK1A
